# Abnormal Sperm Number MP:0002673

Organism: Mus musculus
Source: Enrichr library MGI Mammalian Phenotype Level 4 2024
Set type: genes associated with a phenotype
Resource: http://www.informatics.jax.org/

Genes (12):
Adamtsl2, Alk, Ash1l, Atn1, Csf1, Fos, Lgr4, Pate4, Rad50, S100a11, Sox8, Ube2j1
